Organism: Homo sapiens
Source: Harmonizome dataset GO Cellular Component Annotations 2015
Set type: cellular component

Genes (88):
ABL2, ACTN1, ACTN2, ADD1, ADORA1, ALS2, ANKS1B, APP, ARC, ARFGEF2, ARHGAP32, ARHGAP44, ARRB2, ASIC2, ATP1A2, CANX, CDK5R1, CNIH2, COMT, CRIPT, CTNND1, CTTN, CTTNBP2, DGKI, DLG4,
DNM3, DRD2, DRD4, DTNBP1, EPHA4, FARP1, FBXO2, FMR1, FRMPD4, GIPC1, GPM6A, GRIA1, GRID2, GRID2IP, GRIN1, GRM3, GRM5, GSK3B, IGF2BP1, ITGB1, ITPKA, KCND2, KCNJ2, KCNN2, LAMA2,
LPAR1, LRRC4, LZTS1, MAP1B, MOB4, MTMR2, MYH10, MYL7, NEURL1, NOS1, NR1D1, NTRK2, OPHN1, P2RX2, P2RX3, P2RX4, P2RX6, PALMD, PPP1CA, PPP1R9A, PPP1R9B, PRKAR2B, PTEN, PTPRO, RGS10,
RGS14, SEPTIN11, SEZ6, SHANK1, SHANK2, SHANK3, SIPA1L1, SLC8A3, STRN, STRN4, STX4, SYNDIG1, SYNPO

Gene list: dendritic spine
Protrusion from a dendrite. Spines are specialised subcellular compartments involved in the synaptic transmission. They are linked to the dendritic shaft by a restriction. Because of their bulb shape, they function as a biochemical and an electrical compartment. Spine remodeling is though to be involved in synaptic plasticity. (Gene Ontology, GO_0043197)
Link: http://amigo.geneontology.org/amigo/term/GO:0043197
